# peroxisome organization

Organism: Bos taurus
Source: Gene Ontology annotations
Aspect: biological process
Evidence codes: IBA biological aspect of ancestor; IEA electronic annotation; ISS sequence or structural similarity

A process that is carried out at the cellular level which results in the assembly, arrangement of constituent parts, or disassembly of a peroxisome. A peroxisome is a small, membrane-bounded organelle that uses dioxygen (O2) to oxidize organic molecules.

Genes annotated directly (5):
- PEX19 (peroxisomal biogenesis factor 19): involved in, ISS; IEA
- ABCD2 (ATP binding cassette subfamily D member 2): involved in, IBA
- ABCD4 (ATP binding cassette subfamily D member 4): involved in, IBA
- PEX16 (peroxisomal biogenesis factor 16): involved in, ISS; IBA
- PEX12 (peroxisomal biogenesis factor 12): involved in, ISS; IBA; IEA

Genes annotated directly: involved in, IEA (7):
- ABCD3 (ATP binding cassette subfamily D member 3)
- PEX1 (peroxisomal biogenesis factor 1)
- PEX10 (peroxisomal biogenesis factor 10)
- PEX11B (peroxisomal biogenesis factor 11 beta)
- PEX2 (peroxisomal biogenesis factor 2)
- PEX3 (peroxisomal biogenesis factor 3)
- PEX7 (peroxisomal biogenesis factor 7)

Further genes annotated to more specific terms (15):
PEX11G, SEC16B, FIS1, PEX11A, ACOT8, LOC101903586, PEX5, PEX26, PEX6, A0AAF6YN83, LONP2, DNM1L, PEX14, RAB8B, PEX13

Identifier: GO:0007031
Synonyms: peroxisome organisation
Parent terms: is a organelle organization
Child terms with annotated genes: peroxisome membrane biogenesis (2); peroxisome fission (9); ER-dependent peroxisome organization (2); protein localization to peroxisome (15)
